Gene set: transmembrane receptor protein tyrosine kinase activity (GO:0004714)
Species: Caenorhabditis elegans
Database: WormEnrichr library GO Molecular Function AutoRIF Predicted zscore
Set type: genes predicted for the term from their co-expression with genes already linked to it

Genes (200):
acy-1, aex-3, afd-1, ajm-1, apa-2, attf-4, B0198.3, bam-2, bug-1, C02B10.3, C06B8.7, C29H12.6, C35E7.4, camt-1, cbp-1, ccb-1, cdh-1, cest-19, cfi-1, chd-7, che-3, ckr-2, cla-1, cls-3, cpna-5,
ctbp-1, daf-1, daf-19, daf-3, daf-5, ddr-1, ddr-2, dep-1, dgk-1, dgk-3, din-1, dip-2, dlg-1, dpy-21, dsh-1, dyn-1, dys-1, ebax-1, egl-10, egl-19, egl-2, egl-30, egl-8, F10E7.9, F26F12.3,
F28E10.1, F32B5.7, F33G12.6, F39C12.1, F46H5.4, F52G3.1, F54C8.6, F54E4.3, F57A8.1, fln-2, fmi-1, fmil-1, frm-3, frm-7, gbb-1, gei-8, gfrl-1, gogo-1, gpa-7, gpb-1, grdn-1, grk-1, H10E21.5, hda-4, hif-1,
hlh-30, hmr-1, inx-1, jac-1, jip-1, jmjd-3.1, jnk-1, jph-1, K05F1.6, K09F5.6, klc-2, kpc-1, lad-2, ldb-1, let-526, lin-14, lin-17, lin-59, lrch-1, lrk-1, lrp-2, M02E1.1, madd-2, magi-1, mapk-15,
max-1, mig-10, mig-15, mig-38, mig-39, miz-1, mpz-1, myrf-2, ncam-1, ncx-3, nhl-3, nhr-1, nlr-1, nrx-1, nsy-1, olrn-1, pac-1, pef-1, pitp-1, plc-1, plx-1, plx-2, pqn-41, ptl-1, ptp-1,
ptp-3, qui-1, R04E5.8, rbc-1, rbf-1, rgs-6, rig-1, rpm-1, sad-1, sax-3, scd-1, sea-2, sem-4, set-16, set-19, shn-1, sipa-1, slo-1, sma-9, spc-1, spv-1, sup-37, syd-1, syd-2, syg-1,
syg-2, T28D6.4, tag-278, ten-1, toca-1, toe-4, tol-1, tpa-1, ttx-1, tub-2, twk-2, unc-1, unc-10, unc-103, unc-104, unc-13, unc-16, unc-18, unc-2, unc-26, unc-33, unc-34, unc-36, unc-41, unc-44,
unc-51, unc-53, unc-7, unc-70, unc-73, unc-79, unc-80, unc-9, vab-15, vab-3, W03G11.4, W06H8.6, wdfy-3, Y39G10AR.11, Y43F8C.3, Y47A7.2, Y54G2A.26, Y64G10A.7, Y67D8C.9, Y97E10AR.1, zag-1, zfh-2, zfp-1, ZK287.1, zoo-1
